# steroid metabolic process (GO:0008202)

Organism: Drosophila melanogaster
Source: FlyEnrichr library GO Biological Process 2018
Set type: genes annotated to a Gene Ontology biological process

Genes (17):
Arv1 CG12398 CG12539 CG33090 CG45065 CG9503 CG9512 CG9514 CG9518 CG9519 CG9521 CG9522 dare Mvk Npc1a scu sit
